# seedling development

Organism: Arabidopsis thaliana
Source: Gene Ontology annotations
Aspect: biological process
Evidence codes: IEA electronic annotation; IGI genetic interaction; IMP mutant phenotype

The process whose specific outcome is the progression of the seedling over time, beginning with seed germination and ending when the first adult leaves emerge.

Genes annotated directly (33):
- ACO3 (aconitase 3): involved in, IMP PMID:25061985
- AT1G48510 (Surfeit locus 1 cytochrome c oxidase biogenesis protein): acts upstream of or within, IMP PMID:32248588
- AT1G74350 (Intron maturase, type II family protein): acts upstream of or within, IMP PMID:24506473
- AT1G78020 (senescence-associated family protein, putative (DUF581)): acts upstream of or within, IMP PMID:29406622
- AT2G44340 (VQ motif-containing protein): acts upstream of or within, IGI with AT3G60090 PMID:29771466
- AT3G03140 (Tudor/PWWP/MBT superfamily protein): acts upstream of or within, IMP PMID:29330200
- AT3G60090 (VQ motif-containing protein): acts upstream of or within, IGI with AT2G44340 PMID:29771466
- AT4G38490 (uncharacterized protein): acts upstream of or within, IMP PMID:26406904
- AT5G04920 (EAP30/Vps36 family protein): acts upstream of or within, IMP PMID:27879389
- AT5G11340 (Acyl-CoA N-acyltransferases (NAT) superfamily protein): acts upstream of or within, IMP PMID:32457093
- AT5G11460 (hypothetical protein (DUF581)): acts upstream of or within, IMP PMID:29406622
- AT5G57710 (Double Clp-N motif-containing P-loop nucleoside triphosphate hydrolases superfamily protein): acts upstream of or within, IMP PMID:23893171
- BBX28 (B-box type zinc finger family protein): acts upstream of or within, IMP PMID:30099385
- BRI1 (Leucine-rich receptor-like protein kinase family protein): involved in, IMP PMID:17600708
- DFC (DHFS-FPGS homolog C): acts upstream of or within, IMP PMID:23129207
- IP5PI (inositol polyphosphate 5-phosphatase I): involved in, IMP PMID:17237190
- IP5PII (myo-inositol polyphosphate 5-phosphatase 2): involved in, IMP PMID:17237190
- nMAT1 (Intron maturase, type II family protein): acts upstream of or within, IMP PMID:22429648
- PDE149 (integral membrane TerC family protein): acts upstream of or within, IMP PMID:24612058
- PNC1 (peroxisomal adenine nucleotide carrier 1): involved in, IMP PMID:19073763
- PRF3 (profilin): acts upstream of or within, IMP PMID:23052593
- RPT2a (regulatory particle AAA-ATPase 2A): acts upstream of or within, IMP PMID:21791544
- RRP41L (3'-5'-exoribonuclease family protein): acts upstream of or within, IMP PMID:23132787
- SD3 (import inner membrane translocase subunit): acts upstream of or within, IMP PMID:22131050
- SERK4 (somatic embryogenesis receptor-like kinase 4): involved in, IMP PMID:17600708
- SIGF (RNApolymerase sigma-subunit F): acts upstream of or within, IMP PMID:20088902
- SNX2a (sorting nexin 2A): acts upstream of or within, IGI with SNX1, SNX2b PMID:21156856 | involved in, IEA
- SNX2b (sorting nexin 2B): acts upstream of or within, IGI with SNX1, SNX2a PMID:21156856 | involved in, IEA
- STO (B-box zinc finger family protein): acts upstream of or within, IGI with PIF4 PMID:25656233
- TK1b (Thymidine kinase): acts upstream of or within, IMP PMID:30317699
- UNE10 (basic helix-loop-helix (bHLH) DNA-binding superfamily protein): acts upstream of or within, IGI with PIF4, PIL6 PMID:31732705
- VPS46.1 (vacuolar protein sorting 46.1): acts upstream of or within, IGI with VPS46.2 PMID:19304934
- VPS46.2 (SNF7 family protein): acts upstream of or within, IGI with VPS46.1 PMID:19304934

Further genes annotated to more specific terms (113):
ABI5, ACT7, AGB1, AGG2, AIL5, AIM1, APX6, ARA12, ARP6, AT1G11780, AT1G28240, AT1G45180, AT1G49590, AT1G64620, AT1G74360, AT1G74450, AT2G18140, AT2G18150, AT2G48130, AT3G08870, AT3G22490, AT3G50990, AT3G58060, AT4G03090, AT4G04260,
AT4G19330, AT4G28370, AT4G32460, AT4G36430, AT5G01780, AT5G04500, AT5G08450, AT5G11310, AT5G11420, AT5G13200, AT5G27980, AT5G42940, AT5G53260, AT5G53270, AT5G66390, ATARCA, ATECP31, ATML1, BME3, bZIP44, CP1, DAG1, DAG2, EBS, emb1220,
EMB2770, EPR1, EXT-like, GA3OX2, GAUT11, GG1, GLR3.5, GP ALPHA 1, GR-RBP2, HDA7, HGPT, IRX14, KNAT7, KP1, LAF3, LECRKA4.1, LECRKA4.2, LECRKA4.3, LIG6, LRR XI-23, LUG, LUH, MAN5, MAN6, MAN7,
MBR1, MBR2, MKK3, MLH1, NG1, NSP1, NSP2, NSP3, NSP4, NTL8, OLEO1, OLEO2, OLEO4, PAP15, PDF2, PERK4, PIMT1, PLDALPHA1, PTB1, PTB2, RAB28, RACK1B_AT, RACK1C_AT, RBOHB, RING1A,
ROF1, RVE2, SCO1, SCP2, SEP3, SLY1, SPHK1, SPI, TFIIS, TPC1, Tudor2, UGT80B1, VGT1

Identifier: GO:0090351
Parent terms: is a post-embryonic development
Child terms with annotated genes: seed germination (121)
